Disease: primary ciliary dyskinesia 27
Species: Xenopus tropicalis
Database: Alliance of Genome Resources disease annotations
Description: A primary ciliary dyskinesia that is characterized by autosomal recessive inheritance with neonatal respiratory distress, recurrent upper and lower airway disease, and bronchiectasis and has material basis in homozygous mutation in the CCDC65 gene on chromosome 12q13.
Identifier: DOID:0110611
Synonyms: CILD27; primary ciliary dyskinesia 27 without situs inversus
Parent terms: is a primary ciliary dyskinesia
Evidence codes: IEA electronic annotation

Associated genes (1):
- drc2 (dynein regulatory complex subunit 2): implicated via orthology, IEA based on DRC2 (Hsa)
